# Fetal Development-L2-Adrenal-Chromaffin Cells

Organism: Homo sapiens
Source: Enrichr library Azimuth 2023
Set type: marker genes of a cell type
Resource: https://azimuth.hubmapconsortium.org/

Genes (9):
ALCAM CACNA2D3 CHGB CNTNAP2 DLC1 KCNQ5 RBMS3 RGS5 STMN2
